# AORTA

Organism: Homo sapiens
Source: Enrichr library TISSUES Curated 2025
Set type: genes or proteins expressed in a tissue or cell type
Resource: https://tissues.jensenlab.org/Search

Genes (121):
- GRHPR (glyoxylate and hydroxypyruvate reductase)
- CDH13 (cadherin 13)
- VIRMA (vir like m6A methyltransferase associated)
- AEBP1 (AE binding protein 1)
- GFM2 (GTP dependent ribosome recycling factor mitochondrial GFM2)
- CLCN3 (Cl-/H+ antiporter 3)
- SMOC2 (SPARC related modular calcium binding 2)
- ATP6AP2 (ATPase H+ transporting accessory protein 2)
- ARHGAP17 (Rho GTPase activating protein 17)
- KCNMA1 (potassium calcium-activated channel subfamily M alpha 1)
- DPP8 (dipeptidyl peptidase 8)
- C1GALT1C1 (C1GALT1 specific chaperone 1)
- DNAJB6 (DnaJ heat shock protein family (Hsp40) member B6)
- CNN1 (calponin 1)
- SHROOM3 (shroom family member 3)
- FLNB (filamin B)
- PSMC6 (proteasome 26S subunit, ATPase 6)
- PTPRG (protein tyrosine phosphatase receptor type G)
- KCNMB1 (potassium calcium-activated channel subfamily M regulatory beta subunit 1)
- MSTO1 (misato mitochondrial distribution and morphology regulator 1)
- A2M (alpha-2-macroglobulin)
- EIF3K (eukaryotic translation initiation factor 3 subunit K)
- DROSHA (drosha ribonuclease III)
- MINDY3 (MINDY lysine 48 deubiquitinase 3)
- PGM2 (phosphoglucomutase 2)
- ITGAV (integrin subunit alpha V)
- EIF2A (eukaryotic translation initiation factor 2A)
- PROM1 (prominin 1)
- SPTAN1 (spectrin alpha, non-erythrocytic 1)
- TDRKH (tudor and KH domain containing)
- ORMDL2 (ORMDL sphingolipid biosynthesis regulator 2)
- RIPK3 (receptor interacting serine/threonine kinase 3)
- LRP10 (LDL receptor related protein 10)
- TSC2 (TSC complex subunit 2)
- TRPV4 (transient receptor potential cation channel subfamily V member 4)
- ANTXR2 (ANTXR cell adhesion molecule 2)
- CSRP2 (cysteine and glycine rich protein 2)
- CCL18 (C-C motif chemokine ligand 18)
- THBS1 (thrombospondin 1)
- TCERG1 (transcription elongation regulator 1)
- NSUN3 (NOP2/Sun RNA methyltransferase 3)
- EGLN1 (egl-9 family hypoxia inducible factor 1)
- RPL5 (ribosomal protein L5)
- ANGPT4 (angiopoietin 4)
- POGK (pogo transposable element derived with KRAB domain)
- WDR41 (WD repeat domain 41)
- ITGA11 (integrin subunit alpha 11)
- TJP2 (tight junction protein 2)
- MS4A6A (membrane spanning 4-domains A6A)
- PGR (progesterone receptor)
- MCOLN1 (mucolipin TRP cation channel 1)
- VKORC1 (vitamin K epoxide reductase complex subunit 1)
- CALD1 (caldesmon 1)
- TWSG1 (twisted gastrulation BMP signaling modulator 1)
- PLOD2 (procollagen-lysine,2-oxoglutarate 5-dioxygenase 2)
- NOTCH1 (notch receptor 1)
- ZC3H15 (zinc finger CCCH-type containing 15)
- GLB1L2 (galactosidase beta 1 like 2)
- CYP4X1 (cytochrome P450 family 4 subfamily X member 1)
- PTGIS (prostaglandin I2 synthase)
- PDGFD (platelet derived growth factor D)
- SAMD9 (sterile alpha motif domain containing 9)
- INTS4 (integrator complex subunit 4)
- C1QTNF3 (C1q and TNF related 3)
- DIMT1 (DIM1 rRNA methyltransferase and ribosome maturation factor)
- NOB1 (NIN1 (RPN12) binding protein 1 homolog)
- FKBP5 (FKBP prolyl isomerase 5)
- GSTM1 (glutathione S-transferase mu 1)
- CLCN6 (Cl-/H+ antiporter 6)
- COG6 (component of oligomeric golgi complex 6)
- LAS1L (LAS1 like ribosome biogenesis factor)
- CTNNBL1 (catenin beta like 1)
- CTHRC1 (collagen triple helix repeat containing 1)
- GNPDA2 (glucosamine-6-phosphate deaminase 2)
- MCAM (melanoma cell adhesion molecule)
- APBB2 (amyloid beta precursor protein binding family B member 2)
- AGER (advanced glycosylation end-product specific receptor)
- MYEF2 (myelin expression factor 2)
- MCCC1 (methylcrotonyl-CoA carboxylase subunit 1)
- CCN2 (cellular communication network factor 2)
- ELP5 (elongator acetyltransferase complex subunit 5)
- GLT8D1 (glycosyltransferase 8 domain containing 1)
- HM13 (histocompatibility minor 13)
- PLCD1 (phospholipase C delta 1)
- CCL23 (C-C motif chemokine ligand 23)
- EGLN3 (egl-9 family hypoxia inducible factor 3)
- VCAN (versican)
- SLC40A1 (solute carrier family 40 member 1)
- STOML1 (stomatin like 1)
- SECISBP2L (SECIS binding protein 2 like)
- MORF4L1 (mortality factor 4 like 1)
- DNAJC13 (DnaJ heat shock protein family (Hsp40) member C13)
- SAMD1 (sterile alpha motif domain containing 1)
- CLCN5 (Cl-/H+ antiporter 5)
- KLHDC1 (kelch domain containing 1)
- PHLDB2 (pleckstrin homology like domain family B member 2)
- TRMT1L (tRNA methyltransferase 1L)
- CRISPLD1 (cysteine rich secretory protein LCCL domain containing 1)
- COPB1 (coat protein complex I subunit beta 1)
- USP21 (ubiquitin specific peptidase 21)
- TAGLN (transgelin)
- FN1 (fibronectin 1)
- EIF3L (eukaryotic translation initiation factor 3 subunit L)
- ENOPH1 (enolase-phosphatase 1)
- SCPEP1 (serine carboxypeptidase 1)
- MIA3 (MIA SH3 domain ER export factor 3)
- TCEAL6 (transcription elongation factor A like 6)
- FBN2 (fibrillin 2)
- PPP1R14A (protein phosphatase 1 regulatory inhibitor subunit 14A)
- LIN37 (lin-37 DREAM MuvB core complex component)
- TWF2 (twinfilin actin binding protein 2)
- PPP4R3A (protein phosphatase 4 regulatory subunit 3A)
- COMMD6 (COMM domain containing 6)
- KCTD10 (potassium channel tetramerization domain containing 10)
- ANGPTL4 (angiopoietin like 4)
- POLR1A (RNA polymerase I subunit A)
- SEC23IP (SEC23 interacting protein)
- INPP5F (inositol polyphosphate-5-phosphatase F)
- ARMC8 (armadillo repeat containing 8)
- CLCN2 (chloride voltage-gated channel 2)
- CDK5RAP3 (CDK5 regulatory subunit associated protein 3)
